Organism: Caenorhabditis elegans
Source: WormEnrichr library GO Biological Process AutoRIF Predicted zscore
Set type: genes predicted for the term from their co-expression with genes already linked to it

Genes (200):
C52B9.8, sftb-1, snrp-200, T09B4.5, arid-1, lin-49, spr-5, C06B8.7, bet-2, cip-2A, aspm-1, pqn-80, ubr-5, prp-8, pqn-20, C50F2.2, citk-2, hsr-9, npp-3, smk-1, unc-71, Y77E11A.7, zyg-9, unc-40, ceh-44,
sop-3, ced-9, baz-2, T24B8.7, let-526, cdh-4, nurf-1, K10C3.4, csk-1, swsn-7, spc-1, dpy-28, npp-10, hrpu-1, rbm-26, evl-14, crb-1, smgl-2, ani-1, pole-1, bet-1, sup-26, smc-3, gei-4, cbp-1,
swsn-1, rgr-1, cdc-25.2, phf-10, sax-7, rin-1, sdc-1, hmr-1, let-502, T26C12.3, mes-4, afd-1, mel-11, Y48G1C.8, cam-1, cnt-2, tol-1, let-363, bmk-1, mes-3, coh-1, rbr-2, let-418, ccr-4, noca-1,
gei-8, hcp-6, chd-3, sas-1, egl-27, dpy-27, W04A8.6, taf-1, srgp-1, sdc-3, icp-1, pbrm-1, mcm-7, rig-4, inx-3, set-16, smc-4, ebax-1, top-2, F31A3.5, F12F6.1, pqn-15, gex-3, ten-1, vps-50,
ppm-1.D, apc-1, tres-1, pqe-1, dlg-1, tlk-1, gei-6, npp-6, Y50D7A.8, mcd-1, Y38C1BA.1, tsct-2, isw-1, cnk-1, unc-84, hmp-1, magu-1, sumv-1, adr-1, zfp-1, ssl-1, ama-1, F54B3.1, dpy-21, set-26,
cmtr-1, mab-20, nfi-1, mrck-1, lex-1, npp-21, igcm-3, zen-4, xpo-1, dip-2, pqn-59, hecd-1, pqn-41, wnk-1, lin-13, set-19, F46H5.4, trr-1, lron-11, efn-4, pqn-65, dpy-22, mig-38, scc-1, src-1,
spt-5, ccar-1, tra-2, tmem-131, sax-3, lat-1, pis-1, gsox-1, tim-1, bltp-2, B0511.12, hrpr-1, emb-5, attf-3, spat-3, pop-1, Y79H2A.3, sur-2, sam-10, chd-7, lin-38, pqn-87, scc-3, him-1, mel-28,
hmp-2, cpsf-1, smrd-1, let-711, scc-2, npp-8, let-765, apr-1, tam-1, vab-1, mep-1, atm-1, mtm-3, sin-3, plx-1, spdl-1, rad-54.L2, pig-1, citk-1, swsn-4, capg-1, hcp-1, lin-36, F53B3.5, apc-17

Set: gene silencing by miRNA (GO:0035195)
